Congenital onychodystrophy
Homo sapiens, Human Phenotype Ontology gene annotations

Identifier: HP:0008394
Parent terms: is a Nail dysplasia

Genes with this phenotype in their diseases (2):
- KRT85 (keratin 85): ectodermal dysplasia 4, hair/nail type (OMIM:602032, 8/8)
- NSDHL (NAD(P) dependent 3-beta-hydroxysteroid dehydrogenase NSDHL): CHILD syndrome (ORPHA:139, frequent)
